microRNA set: protein oxidation
Species: Mus musculus
Database: miEAA, miRPathDB GO Biological process mature

microRNAs (1):
mmu-miR-501-5p
